positive regulation of fibroblast apoptotic process
Homo sapiens, Harmonizome dataset GO Biological Process Annotations 2025

Any process that activates or increases the frequency, rate or extent of fibroblast apoptotic process. (Gene Ontology, GO_2000271)

Link: http://amigo.geneontology.org/amigo/term/GO:2000271
Set type: biological process
Association: gene-biological process associations from curated gene annotations
Measurement: association by literature curation

Genes (7):
BTG1 STK17A TP63 SFRP1 PRDM11 BCL2L11 STK17B
